# NFYB (nuclear transcription factor Y subunit beta)

Organism: Homo sapiens
Source: ChEA3 tissue library, colon
Content: genes co-expressed with the factor in samples of this tissue

Co-expressed genes (300):
KLHL23 RYK SAXO6 ZMYND11 POLR2M LSM11 USP1 FAM20B SLC25A12 BRD7 DEK TOMM70 DNM1L EIF4B EIF3E MATR3 CNBP DDX50 FYTTD1 IPO7 USP47 SEPTIN7 ARPP19 EXOC5 THOC1
THAP12 ST13 NIPSNAP2 NUCKS1 RPL6 ZNF12 USP12 DCTN4 CEBPZ KIAA1143 UBE2Q2 ATAD1 CLPX SMC3 PARD3 TOP2B ASNSD1 BAZ1B PDS5A ZNF146 YEATS4 APPL1 CUL4A NUP133 ATL2
CUL1 AGGF1 ZFP1 DESI2 DNAJA2 RPL26 RFC1 RBM27 STAG1 PPP1R12A RSL24D1 RPS24 FBXO30 RPL5 TMPO PMPCB ZNF204P TXNRD3 DCLRE1A PPP6R3 LANCL1 RPS3A RRAGB ZBTB26 VPS41
ZFP62 SPIN1 RPS27A TFAM TOPBP1 LRPPRC RPL7 EIF2A VMA21 EEF1B2 BCLAF1 RPL15 EML5 TMEM64 NUP205 CFAP97 OPA1 GDI2 ZNF510 TYW3 CAND1 SETD3 NEDD1 ANKIB1 CAPRIN1
TNPO1 FZD7 UFL1 YAP1 KLHL42 MTREX RPS6 KIF11 UBA2 XRN2 KCTD3 PGBD1 RMP64 CDCA7L COPRS ZZZ3 MARCHF7 IPO5 NACA CDC40 ZBTB41 H2AZ2 RPS7 VPS54 KIF21A
GTF2I DNA2 RPS23 RPL12 SET SUPT16H FAN1 HMGN4 CEP57 PDIK1L TMEM245 TMTC2 BAG2 XPO1 PPP4R2 XRCC5 H4C2 AC013461.1 PSMC6 MAP4K3 RP11-320L11.2 POGK POLR2B SMAD5 BTBD10
CCNG1 TNPO3 NCS1 TASOR PTPN11 TPP2 XPOT YY1 STT3B NOC3L SMARCAD1 TMEM123 ALKBH8 PHKA1 ZNF770 CSDE1 COPS2 EIF1AX WDHD1 STOX1 GPR180 MIOS ZNF24 RPL4 EIF2S3
SEPTIN10 PPP1R8 SRSF1 KDM1A CSNK1A1 CCT6A IARS2 TES H2AC7 DSTN MAN1A2 SNW1 CENPF NAP1L1 SENP6 ZMYM1 TXLNG CASQ2 HECTD1 SRP9 CDYL PPP2R5C PPP1CC BOD1 UBE3A
KIF15 NSA2 RPS4X FAM199X NCKAP1 ATMIN PLEKHA8 MAP3K7 NARS1 PCMTD2 PPIL4 MFN1 ABCB10 SNX2 MLH3 PYURF CUL5 RNF6 MAP3K4 RPS17 RPE MSH2 CBFB GTF3C3 CKAP5
NT5DC3 AHCTF1 RACGAP1 ZNF367 GATC ARMC1 ECPAS H2AC13 RRN3 RBAK JMY RABEP1 SLMAP ZC3H15 SERBP1 RRM1 GLS2 ESYT2 UBE3C CAPZA2 PFN2 TCAF1 RAD17 ZNF443 FBXO28
PGM2 DHX9 ETAA1 CSE1L KAT14 GTF2IP4 RAD50 RWDD4 RPS15A MBLAC2 H1-2 DDX21 TWF1 HIPK3 THNSL1 FAM169A DLGAP5 H2BC5 SMPX GMPS TGS1 KLHL12 ETF1 LRRC58 H2AC20
DENR TRIM37 ANO6 PJVK BBX EEF1G AP3M2 SNRNP48 PLN H3C2 WAPL DPY19L1P2 UBR1 ZNF670 RDH14 HMGB1 RLIM RHOT1 CBX3 GNAZ ELP1 MOAP1 SORBS1 CDC7 RANBP2
